GO term: regulation of cellular response to hypoxia
Species: Macaca mulatta
Database: Gene Ontology annotations
Description: Any process that modulates the frequency, rate or extent of cellular response to hypoxia.
Identifier: GO:1900037
Synonyms: regulation of cellular response to hypoxic stress; regulation of cellular response to lowered oxygen tension
Parent terms: is a regulation of cellular response to stress
Regulates: regulates cellular response to hypoxia
Child terms with annotated genes: negative regulation of cellular response to hypoxia (5)
Aspect: biological process
Evidence codes: IEA electronic annotation

Genes annotated directly (2):
- USP19 (ubiquitin specific peptidase 19): involved in, IEA
- AJUBA (ajuba LIM protein): involved in, IEA

Further genes annotated to more specific terms (5):
- DDAH1 (dimethylarginine dimethylaminohydrolase 1)
- EGLN1 (egl-9 family hypoxia inducible factor 1)
- HYOU1 (hypoxia up-regulated 1)
- PINK1 (PTEN induced kinase 1)
- TMBIM6 (transmembrane BAX inhibitor motif containing 6)
